establishment or maintenance of polarity of embryonic epithelium
Canis lupus familiaris, Gene Ontology annotations

Any cellular process that results in the specification, formation or maintenance of anisotropic intracellular organization of epithelial cells in an embryo.

Identifier: GO:0016332
Parent terms: is a establishment or maintenance of cell polarity; part of morphogenesis of embryonic epithelium
Aspect: biological process
Evidence codes: IBA biological aspect of ancestor

Genes annotated directly (1):
- PALS1 (protein associated with LIN7 1, MAGUK p55 family member): involved in, IBA
